Organism: Homo sapiens
Source: DSigDB
Evidence: PubChem bioassay activity

Targets (8):
- AHR (aryl hydrocarbon receptor): Potency 14.9601 uM
- AR (androgen receptor): Ratio Potency (uM) 6.24205 uM
- CYP19A1 (cytochrome P450 family 19 subfamily A member 1): Potency 29.8493 uM
- NR1H4 (nuclear receptor subfamily 1 group H member 4)
- PPARD (peroxisome proliferator activated receptor delta)
- PPARG (peroxisome proliferator activated receptor gamma)
- TDP1 (tyrosyl-DNA phosphodiesterase 1): Potency 9.4411 uM; Potency 10.5931 uM
- VDR (vitamin D receptor)

Compound: LEVOSIMENDAN
